elongated cell during nitrogen starvation
Schizosaccharomyces pombe, PomBase single-locus phenotype annotations

A cell morphology phenotype in which a cell becomes elongated, i.e. has a greater length and length:diameter ratio than normal, when the cell is subject to nitrogen starvation.

Identifier: FYPO:0000998
Synonyms: cell morphology, elongated cell during nitrogen starvation; elongated cell during nitrogen depletion; elongated cell during nitrogen deprivation; long cell during nitrogen starvation
Parent terms: is a elongated cell; is a abnormal cell morphology during nitrogen starvation
Child terms with annotated genes: elongated cell with abolished shmoo formation (60); inviable elongated mononucleate cell during nitrogen starvation (5)

Genes whose perturbation gives this phenotype (24):
- wis1 (mitogen-activated protein kinase kinase Wis1): wis1-982 (amino_acid_mutation, Not assayed or wild type, microscopy) PMID:19366728; wis1-982 (amino_acid_mutation, Not assayed or wild type, microscopy) PMID:22084378; wis1-558 (amino_acid_mutation, Not assayed or wild type, microscopy) PMID:19366728; 1 more
- tif211 (translation initiation factor eIF2 subunit alpha): tif211-S52A (amino_acid_mutation, Not assayed or wild type, microscopy) PMID:23687372
- ssp1 (calcium/calmodulin-dependent (CaMKK) protein kinase Ssp1): ssp1-412 (amino_acid_mutation, Not assayed or wild type, microscopy) PMID:22084378
- tsc2 (Rheb GAP, tuberin Tsc2): tsc2delta (deletion, microscopy) PMID:19620394
- cdr1 (serine/threonine protein kinase (NIM1 family) Cdr1/Nim1): cdr1-82 (unknown, Not assayed or wild type, microscopy) PMID:3448096; cdr1-34 (unknown, Not assayed or wild type, microscopy) PMID:3448096; cdr1-54 (unknown, Not assayed or wild type, microscopy) PMID:3448096; 2 more
- atf1 (Atf-CREB family transcription factor Atf1): atf1::ura4 (disruption, microscopy) PMID:9135083
- cdc2 (cyclin-dependent protein kinase Cdk1/Cdc2): cdc2-974 (amino_acid_mutation, Not assayed or wild type, microscopy) PMID:22084378
- ras1 (GTPase Ras1): ras1-val17 (amino_acid_mutation, Not assayed or wild type, microscopy) PMID:2038319
- cem1 (3-oxoacyl-): cem1-424 (amino_acid_mutation, Not assayed or wild type, microscopy) PMID:33823662
- gap1 (GTPase-activating protein Gap1): gap1delta (deletion, microscopy) PMID:2038319
- pka1 (cAMP-dependent protein kinase catalytic subunit Pka1): pka1+ (wild_type, Overexpression, microscopy) PMID:8144551
- ppk18 (serine/threonine protein kinase Ppk18): ppk18delta (deletion, microscopy) PMID:26776736
- cdr2 (serine/threonine protein kinase Cdr2): cdr2-96 (unknown, Not assayed or wild type, microscopy) PMID:3448096; cdr2-97 (unknown, Not assayed or wild type, microscopy) PMID:3448096; cdr2-67 (unknown, Not assayed or wild type, microscopy) PMID:3448096; 1 more
- sty1 (mitogen-activated protein kinase Sty1): sty1-989 (partial_amino_acid_deletion, Not assayed or wild type, microscopy) PMID:19366728; sty1-989 (partial_amino_acid_deletion, Not assayed or wild type, microscopy) PMID:22084378; sty1-T97A (amino_acid_mutation, Not assayed or wild type, microscopy) PMID:27746023
- dcr1 (dicer): dcr1delta (deletion, microscopy) PMID:35194019
- cwh43 (glycosylceramide biosynthesis protein): cwh43-G753R (amino_acid_mutation, Not assayed or wild type, microscopy) PMID:30072439
- sck2 (serine/threonine protein kinase S6K family Sck2): sck2delta (deletion, microscopy) PMID:9560431
- rhb1 (Rheb GTPase Rhb1): rhb1-V17A (amino_acid_mutation, Not assayed or wild type, microscopy) PMID:19620394
- igo1 (serine/threonine protein phosphatase inhibitor Igo1): igo1delta (deletion, microscopy) PMID:26776736; igo1-S64A (amino_acid_mutation, Not assayed or wild type, microscopy) PMID:26776736
- cdc13 (G2/M B-type cyclin Cdc13): cdc13-563 (amino_acid_mutation, Not assayed or wild type, microscopy) PMID:22084378
- sck1 (serine/threonine protein kinase S6K family Sck1): sck1delta (deletion, microscopy) PMID:9560431
- tor1 (TORC2 serine/threonine protein kinase Tor1): tor1delta (deletion, microscopy) PMID:17179073
- ssp2 (AMP-activated serine/threonine-protein kinase catalytic subunit Ssp2): ssp2-T189A (amino_acid_mutation, Not assayed or wild type, microscopy) PMID:22375066; ssp2delta (deletion, microscopy) PMID:22375066
- nrd1 (RNA-binding protein Nrd1): nrd1delta (deletion, microscopy) PMID:9671458

Further genes annotated to more specific terms (61):
abc2 ade3 alb1 atg5 atl1 cfh4 cid11 clr2 cyp3 did4 dmc1 ebp1 elp3 epe1 etf2 exo5 fmt1 fub1 git3 hri2 imp1 ksp1 liz1 mms1 msn5
mss116 mug93 nth1 ntp1 nup37 pdi2 pfd5 pfl9 ppk13 pqr1 pzh1 res2 rhp14 rip1 rpl3001 rps1102 rud3 sal3 SPOM_SPAC11D3.06 SPOM_SPAC11D3.15 SPOM_SPAC12B10.01C SPOM_SPAC15A10.07 SPOM_SPAC17G6.03 SPOM_SPAC25B8.11 SPOM_SPAPB1A11.02
SPOM_SPBC16C6.01C SPOM_SPBC16H5.12C SPOM_SPBC19G7.18C SPOM_SPBC685.03 SPOM_SPBC800.11 SPOM_SPCC736.13 ssr3 trp663 ubr1 vms1 vps20
